microRNA set: positive regulation of transferrin receptor binding (GO:1904437)
Species: Homo sapiens
Database: miEAA, GO Annotations indirect mature

microRNAs (65):
- hsa-miR-520h
- hsa-miR-380-3p
- hsa-miR-6792-5p
- hsa-miR-200a-3p
- hsa-miR-411-3p
- hsa-miR-4537
- hsa-miR-195-3p
- hsa-miR-16-2-3p
- hsa-miR-4789-5p
- hsa-miR-186-5p
- hsa-miR-6878-3p
- hsa-miR-4801
- hsa-miR-888-5p
- hsa-miR-378a-5p
- hsa-miR-5010-3p
- hsa-miR-20a-5p
- hsa-miR-502-3p
- hsa-miR-4511
- hsa-miR-3973
- hsa-miR-5694
- hsa-miR-2113
- hsa-miR-491-3p
- hsa-miR-95-5p
- hsa-miR-142-5p
- hsa-miR-1193
- hsa-miR-4731-3p
- hsa-miR-383-3p
- hsa-miR-501-3p
- hsa-miR-3133
- hsa-miR-96-3p
- hsa-miR-101-3p
- hsa-miR-6843-3p
- hsa-miR-3609
- hsa-miR-5590-3p
- hsa-miR-200c-3p
- hsa-miR-6848-3p
- hsa-miR-640
- hsa-miR-200b-3p
- hsa-miR-6821-3p
- hsa-miR-379-3p
- hsa-miR-17-5p
- hsa-miR-6790-3p
- hsa-miR-340-5p
- hsa-miR-1976
- hsa-miR-4495
- hsa-miR-519d-3p
- hsa-miR-4804-3p
- hsa-miR-93-5p
- hsa-miR-568
- hsa-miR-20b-5p
- hsa-miR-4670-3p
- hsa-miR-106a-5p
- hsa-miR-4796-3p
- hsa-miR-6079
- hsa-miR-582-5p
- hsa-miR-4263
- hsa-miR-4802-3p
- hsa-miR-595
- hsa-miR-520g-3p
- hsa-miR-4524a-3p
- hsa-miR-106b-5p
- hsa-miR-548ah-5p
- hsa-miR-2392
- hsa-miR-526b-3p
- hsa-miR-139-3p
